Organism: Homo sapiens
Source: Harmonizome dataset COMPARTMENTS Text-mining Protein Localization Evidence Scores
Set type: cellular component
Association: protein-cellular component associations from automated text-mining of biomedical literature
Measurement: association by text-mining

Genes (125):
- MYO1G (myosin IG)
- ARHGAP45 (Rho GTPase activating protein 45)
- AKAP13 (A-kinase anchoring protein 13)
- KRT38 (keratin 38)
- HLA-A (major histocompatibility complex, class I, A)
- KRT37 (keratin 37)
- KRT36 (keratin 36)
- ADORA3 (adenosine A3 receptor)
- ARHGAP23 (Rho GTPase activating protein 23)
- ARHGAP20 (Rho GTPase activating protein 20)
- ARHGAP25 (Rho GTPase activating protein 25)
- ARHGAP12 (Rho GTPase activating protein 12)
- ARHGAP19 (Rho GTPase activating protein 19)
- UGT2B17 (UDP glucuronosyltransferase family 2 member B17)
- ARHGAP22 (Rho GTPase activating protein 22)
- ARHGAP9 (Rho GTPase activating protein 9)
- HLA-C (major histocompatibility complex, class I, C)
- SRGAP1 (SLIT-ROBO Rho GTPase activating protein 1)
- ARHGAP6 (Rho GTPase activating protein 6)
- ARHGAP26 (Rho GTPase activating protein 26)
- GMIP (GEM interacting protein)
- CORO7 (coronin 7)
- RCAN1 (regulator of calcineurin 1)
- MGAM (maltase-glucoamylase)
- CHN1 (chimerin 1)
- ST8SIA5 (ST8 alpha-N-acetyl-neuraminide alpha-2,8-sialyltransferase 5)
- ARHGAP27 (Rho GTPase activating protein 27)
- ABCA7 (ATP binding cassette subfamily A member 7)
- AP1G1 (adaptor related protein complex 1 subunit gamma 1)
- SRGAP3 (SLIT-ROBO Rho GTPase activating protein 3)
- ARHGAP15 (Rho GTPase activating protein 15)
- ARHGAP24 (Rho GTPase activating protein 24)
- ARHGAP17 (Rho GTPase activating protein 17)
- IGLV1-50 (immunoglobulin lambda variable 1-50 (non-functional))
- ARHGAP5 (Rho GTPase activating protein 5)
- RHOU (ras homolog family member U)
- ARHGAP4 (Rho GTPase activating protein 4)
- HAL (histidine ammonia-lyase)
- PIK3R1 (phosphoinositide-3-kinase regulatory subunit 1)
- PIK3R2 (phosphoinositide-3-kinase regulatory subunit 2)
- MAFG (MAF bZIP transcription factor G)
- HBA1 (hemoglobin subunit alpha 1)
- HBA2 (hemoglobin subunit alpha 2)
- AP1B1 (adaptor related protein complex 1 subunit beta 1)
- CST3 (cystatin C)
- ARF1 (ARF GTPase 1)
- ARHGAP10 (Rho GTPase activating protein 10)
- MIDN (midnolin)
- A2M (alpha-2-macroglobulin)
- STARD8 (StAR related lipid transfer domain containing 8)
- CHN2 (chimerin 2)
- PGRMC1 (progesterone receptor membrane component 1)
- ARHGAP21 (Rho GTPase activating protein 21)
- CSTA (cystatin A)
- ST8SIA6 (ST8 alpha-N-acetyl-neuraminide alpha-2,8-sialyltransferase 6)
- RACGAP1 (Rac GTPase activating protein 1)
- RABEP1 (rabaptin, RAB GTPase binding effector protein 1)
- KRT32 (keratin 32)
- SCNN1G (sodium channel epithelial 1 subunit gamma)
- KRT35 (keratin 35)
- KIF13A (kinesin family member 13A)
- HSPA4 (heat shock protein family A (Hsp70) member 4)
- TRAC (T cell receptor alpha constant)
- GSTM1 (glutathione S-transferase mu 1)
- ARHGAP18 (Rho GTPase activating protein 18)
- SIGLEC7 (sialic acid binding Ig like lectin 7)
- PRB3 (proline rich protein BstNI subfamily 3)
- AP2B1 (adaptor related protein complex 2 subunit beta 1)
- UTY (ubiquitously transcribed tetratricopeptide repeat containing, Y-linked)
- AP1AR (adaptor related protein complex 1 associated regulatory protein)
- ADORA2B (adenosine A2b receptor)
- MAFF (MAF bZIP transcription factor F)
- SYNRG (synergin gamma)
- GCM2 (GCM transcription factor 2)
- TSPAN7 (tetraspanin 7)
- ST8SIA4 (ST8 alpha-N-acetyl-neuraminide alpha-2,8-sialyltransferase 4)
- ULBP2 (UL16 binding protein 2)
- HSPA8 (heat shock protein family A (Hsp70) member 8)
- KRT75 (keratin 75)
- BOLL (boule RNA binding protein)
- BCL2A1 (BCL2 related protein A1)
- MAF (MAF bZIP transcription factor)
- KRT31 (keratin 31)
- CTSH (cathepsin H)
- SLC2A8 (solute carrier family 2 member 8)
- AP1M1 (adaptor related protein complex 1 subunit mu 1)
- TGOLN2 (trans-golgi network protein 2)
- PPAN (peter pan homolog)
- CD207 (CD207 molecule)
- TECR (trans-2,3-enoyl-CoA reductase)
- SLC2A12 (solute carrier family 2 member 12)
- GADD45A (growth arrest and DNA damage inducible alpha)
- GSAP (gamma-secretase activating protein)
- ARHGAP1 (Rho GTPase activating protein 1)
- HLA-DQB1 (major histocompatibility complex, class II, DQ beta 1)
- MAFB (MAF bZIP transcription factor B)
- C19orf48P (chromosome 19 open reading frame 48, pseudogene)
- RPS13 (ribosomal protein S13)
- ITGA2 (integrin subunit alpha 2)
- CABIN1 (calcineurin binding protein 1)
- SPINT1 (serine peptidase inhibitor, Kunitz type 1)
- AP1M2 (adaptor related protein complex 1 subunit mu 2)
- HAS1 (hyaluronan synthase 1)
- KRT83 (keratin 83)
- NDN (necdin, MAGE family member)
- HLA-DRB1 (major histocompatibility complex, class II, DR beta 1)
- CAT (catalase)
- OSGEP (O-sialoglycoprotein endopeptidase)
- HPD (4-hydroxyphenylpyruvate dioxygenase)
- GGA3 (golgi associated, gamma adaptin ear containing, ARF binding protein 3)
- CTSL (cathepsin L)
- HLA-B (major histocompatibility complex, class I, B)
- DDIT3 (DNA damage inducible transcript 3)
- GCDH (glutaryl-CoA dehydrogenase)
- CD80 (CD80 molecule)
- TARP (TCR gamma alternate reading frame protein)
- FYB1 (FYN binding protein 1)
- CTSB (cathepsin B)
- SLPI (secretory leukocyte peptidase inhibitor)
- IL2 (interleukin 2)
- FIG4 (FIG4 phosphoinositide 5-phosphatase)
- M6PR (mannose-6-phosphate receptor, cation dependent)
- C4A (complement C4A (Chido/Rodgers blood group))
- SORL1 (sortilin related receptor 1)
- KCNJ3 (potassium inwardly rectifying channel subfamily J member 3)

Set: ap-1 adaptor complex
A heterotetrameric AP-type membrane coat adaptor complex that consists of beta1, gamma, mu1 and sigma1 subunits and links clathrin to the membrane surface of a vesicle; vesicles with AP-1-containing coats are normally found primarily in the trans-Golgi network. In at least humans, the AP-1 complex can be heterogeneric due to the existence of multiple subunit isoforms encoded by different genes (gamma1 and gamma2, mu1A and mu1B, and sigma1A, sigma1B and sigma1C). (Gene Ontology, GO_0030121)
